SNAPC5 (small nuclear RNA activating complex polypeptide 5)
Homo sapiens, ChEA3 tissue library, skin

Content: genes co-expressed with the factor in samples of this tissue

Co-expressed genes (300):
AC007563.4, AC005363.9, MRPL42P6, AC009963.6, RP11-477G18.1, RP11-535E8.2, AC007387.2, VPS33B, RP11-10D7.5, RPS2P28, RP11-296P7.4, UQCC3, PCBD1, AC009517.2, RP11-1099M24.7, RPL35AP33, RPL34P23, MTND4LP5, RPS27P14, MTCYBP22, PMS2P10, NDUFB8, ORMDL1, RP11-471B18.1, CHCHD5,
RP11-313P13.4, RP11-192C21.1, RP11-193H5.8, ESRRB, RP11-244F12.1, CIAO2A, RP11-404E12.1, AC005077.7, AC020983.5, MIX23P5, MTND5P23, RP11-221H10.2, RNF7, LUZP6, PMS2P6, AP000662.9, AC016734.2, SUN3, FTLP5, RPS4XP7, FRG1FP, SYNPO2L, LRRC42, MORN2, AC068044.1,
GPR32, TMEM11, TMEM17, RPL21P17, LRRC37A3, RPL36AP51, PSMB6, HDGFP1, MTCO1P24, RTN3P1, AC097713.5, VMAC, ADAM1B, AC091633.2, RPL5P10, CBLL1, LSM12, ARHGAP6, RAD51D, GAPDHP58, COX17, NDUFV2, SENP8, RP5-1106E3.1, RP11-546B8.5,
NHP2, SARNP, RPL34P34, RP11-74B21.1, PDPK1, RPL4P2, PARK7, RP11-462D18.2, MRPL48, VCPKMT, PTER, RP11-400K9.1, RP11-20O24.1, RP11-445N18.3, KIF2C, NDUFV2P1, FBXO27, ADARB2, SLC36A4, RP11-411B6.6, RP11-175B9.3, TMEM220, EEF1A1P26, HROB, CALM2P4,
DGUOK, RPL10P3, DNAJA1P2, SLFN14, TMEM92, RP11-122G18.7, MRPS25, RPSAP39, MRPL33, CMBL, PRDX1P1, ZNF385C, BLOC1S1, RPL3P3, RPS2P35, RP11-134K1.2, UQCC2, UTP11, PRMT2, RP11-226E21.4, NDUFB7, MTCO3P27, RPS20P24, BNIP3P37, CTD-2550O8.7,
OFD1, FTLP2, LIN7C, SDR16C6P, GAPDHP69, RPL5P8, RPL5P9, TPM4P1, CKLF, FGD5P1, CLLU1, EIPR1, RSU1P2, PTCHD3P1, RPL5P1, PNLIPP1, ELOCP33, NTN5, SOD1, RPS20P21, RPL36AP15, RP11-20O24.4, SCN9A, POLR2I, NDUFB6,
P3H4, TSG101, RANGRF, UFSP2, YBX1P10, RPL21P18, SMYD5, SERF2, MRPL42, IDH1, RPL32P33, MRPL27, SLC5A8, MTND4P35, SCTR, CRBN, PSMA7, MCTS1, MTATP8P1, MND1, GAPDHP65, AC110926.4, RP11-597G23.1, POLR1H, LSM8,
GPR141, STYXL1, PSMB5, RPL13AP20, EXOSC4, MRPL40, HOXC11, RPL36AL, RP11-809N15.3, RP5-1097F14.1, RP3-393E18.1, MRPL32, MMADHC, SF3B5, LILRA2, PIGBOS1, AC013461.1, ANKRD49, RP11-12M9.3, NUDT5, RP1-52D1.1, RP11-324H7.1, ADAMTSL2, C19orf53, GARIN2,
RPL12P16, RP11-85G20.2, EMC4, TTLL10, HMGN2P20, RPL10P15, RPL34P1, FIS1, MTCO1P53, TRAPPC2L, RPL26L1, NDUFA2, NDUFA6, GLRX2, ZNF969P, DPY30, DRG1, RP11-2J18.1, CDK14, ANXA2P2, C20orf144, RP11-48B14.1, AL590235.1, AANAT, COX14,
NDUFC1, MRPL47, DNAJC12, BOLA2B, PFDN5, PRR34, ZNF580, AC013262.1, AC068491.3, CEP76, PSMC6, TMEM105, COMMD8, RP11-169K16.8, FTLP3, ARGFXP1, RBMS3, CIAO2B, NDUFA1, RP11-745O10.4, POLR3B, COMMD1, SYNJ2BP-COX16, PHAX, PRMT9,
HAX1, RP11-275I14.2, C1orf167, VWA7, AC019109.1, NDUFA7, HSPA8P1, RPL21P11, AL356289.1, RP11-64K7.1, MAPDA, RPL7L1P1, SDF2, TAF1L, TREX1, CD300LD, LIN52, RPS6P20, RP11-390M11.1, LAMTOR5, UQCR10, MRPS18B, TAF12, SKIC8, NPM1P21,
SCN11A, EEF1A1P8, LRTM1, OR1AB1P, RP11-229P13.2, MDS2, TMEM237, SSBP1, HSPE1P10, ANGPT4, BEX3, MED15P9, NDUFA3, EEF1A1P1, SMIM26, ACAT2, RP4-583P15.14, GTF2A2, EEF1A1P30, FUT6, NDUFS4, CLPS, TOMM5, RAET1K, ARHGDIG
